Organism: Danio rerio
Source: Alliance of Genome Resources disease annotations
Evidence codes: IEA electronic annotation

Associated genes (2):
- hint1 (histidine triad nucleotide binding protein 1): implicated via orthology, IEA based on HINT1 (Hsa), HNT1 (Sce)
- hint2 (histidine triad nucleotide binding protein 2): implicated via orthology, IEA based on HNT1 (Sce)

Disease: Gamstorp-Wohlfart syndrome
A syndrome characterized by progressive weakness and atrophy of muscles in feet, legs and hands. In some patients the syndrome also causes decreased sensitivity to touch, heat or cold, particularly in the lower arms or legs.
Identifier: DOID:0050526
Synonyms: acquired neuromyotonia; AUTOSOMAL RECESSIVE AXONAL NEUROPATHY WITH NEUROMYOTONIA; autosomal recessive neuromyotonia and axonal neuropathy; continuous muscle activity syndrome; Continuous Myokymia; continuous myokymias
Parent terms: is a muscular disease; is a syndrome
